Set: kcna1
Organism: Homo sapiens
Source: Harmonizome dataset GeneRIF Biological Term Annotations
Set type: biological term
Association: gene-biological term associations from literature-supported statements describing functions of genes
Measurement: association by literature curation
potassium channel, voltage gated shaker related subfamily A, member 1. This gene encodes a voltage-gated delayed potassium channel that is phylogenetically related to the Drosophila Shaker channel. The encoded protein has six putative transmembrane segments (S1-S6), and the loop between S5 and S6 forms the pore and contains the conserved selectivity filter motif (GYGD). The functional channel is a homotetramer. The N-terminus of the channel is associated with beta subunits that can modify the inactivation properties of the channel as well as affect expression levels. The C-terminus of the channel is complexed to a PDZ domain protein that is responsible for channel targeting. Mutations in this gene have been associated with myokymia with periodic ataxia (AEMK). [provided by RefSeq, Jul 2008] (NCBI Entrez Gene Database, 3736)

Genes (2):
- SCN1A (sodium voltage-gated channel alpha subunit 1)
- KCNA1 (potassium voltage-gated channel subfamily A member 1)
